TG(16:1(9Z)/20:4(8Z,11Z,14Z,17Z)/18:4(6Z,9Z,12Z,15Z))
Homo sapiens, Harmonizome dataset HMDB Metabolites of Enzymes

Link: http://www.hmdb.ca/metabolites/HMDB48979
Set type: metabolite
Association: protein-metabolite associations by manual literature curation
Measurement: association by literature curation

Genes (34):
- LPL (lipoprotein lipase)
- APOB (apolipoprotein B)
- P4HB (prolyl 4-hydroxylase subunit beta)
- LIPC (lipase C, hepatic type)
- LIPE (lipase E, hormone sensitive type)
- MOGAT3 (monoacylglycerol O-acyltransferase 3)
- MOGAT2 (monoacylglycerol O-acyltransferase 2)
- PNPLA4 (patatin like domain 4, phospholipase and triacylglycerol lipase)
- MOGAT1 (monoacylglycerol O-acyltransferase 1)
- MGLL (monoglyceride lipase)
- PNLIPRP1 (pancreatic lipase related protein 1)
- DGAT2 (diacylglycerol O-acyltransferase 2)
- CPT1B (carnitine palmitoyltransferase 1B)
- PNPLA3 (patatin like domain 3, 1-acylglycerol-3-phosphate O-acyltransferase)
- APOA4 (apolipoprotein A4)
- PNLIPRP2 (pancreatic lipase related protein 2 (gene/pseudogene))
- CPT2 (carnitine palmitoyltransferase 2)
- SLC27A1 (solute carrier family 27 member 1)
- PNLIP (pancreatic lipase)
- PLB1 (phospholipase B1)
- LIPF (lipase F, gastric type)
- APOC3 (apolipoprotein C3)
- APOE (apolipoprotein E)
- LIPG (lipase G, endothelial type)
- APOA5 (apolipoprotein A5)
- CES1 (carboxylesterase 1)
- DGAT1 (diacylglycerol O-acyltransferase 1)
- LIPA (lipase A, lysosomal acid type)
- CPT1A (carnitine palmitoyltransferase 1A)
- MTTP (microsomal triglyceride transfer protein)
- APOA1 (apolipoprotein A1)
- CEL (carboxyl ester lipase)
- CETP (cholesteryl ester transfer protein)
- CD36 (CD36 molecule (CD36 blood group))
